Relations of Homo sapiens RARRES2 in MSigDB transcription factor motif sets, through Pathway Commons

RARRES2 has its expression controlled by PAX4.